Phenotype: Abnormality of the musculoskeletal system
Species: Homo sapiens
Database: Human Phenotype Ontology gene annotations
Description: An anomaly of the musculoskeletal system, which consists of the bones of the skeleton, muscles, cartilage, tendons, ligaments, joints, and other connective tissue. The musculoskeletal system supports the weight of the body, maintains body position and produces movements of the body or of parts of the body.
Identifier: HP:0033127
Parent terms: is a Phenotypic abnormality
Child terms with annotated genes: Abnormality of the skeletal system (3400); Abnormality of the musculature (3053); Abnormality of connective tissue (1642); Abnormal musculoskeletal physiology (1763)
Further genes annotated only to more specific terms: 3952

Genes with this phenotype in their diseases (2):
- EHMT1 (euchromatic histone lysine methyltransferase 1): Kleefstra syndrome due to a point mutation (ORPHA:261652, occasional)
- KMT2C (lysine methyltransferase 2C): Kleefstra syndrome due to a point mutation (ORPHA:261652, occasional)
